CALM3
Homo sapiens, miEAA, NPInter mature

microRNAs (130):
hsa-miR-10b-3p, hsa-miR-1207-3p, hsa-miR-1208, hsa-miR-122-3p, hsa-miR-1226-3p, hsa-miR-1237-3p, hsa-miR-1253, hsa-miR-1255a, hsa-miR-1255b-5p, hsa-miR-1264, hsa-miR-1266-5p, hsa-miR-1276, hsa-miR-1285-3p, hsa-miR-1293, hsa-miR-1294, hsa-miR-1299, hsa-miR-1301-3p, hsa-miR-1302, hsa-miR-1323, hsa-miR-137-3p, hsa-miR-142-3p, hsa-miR-143-3p, hsa-miR-149-3p, hsa-miR-1538, hsa-miR-16-1-3p,
hsa-miR-16-2-3p, hsa-miR-181a-3p, hsa-miR-1827, hsa-miR-185-3p, hsa-miR-1909-3p, hsa-miR-190a-5p, hsa-miR-190b-5p, hsa-miR-1910-5p, hsa-miR-1912-3p, hsa-miR-195-3p, hsa-miR-196a-3p, hsa-miR-196b-3p, hsa-miR-198, hsa-miR-20b-3p, hsa-miR-2117, hsa-miR-218-2-3p, hsa-miR-22-3p, hsa-miR-25-3p, hsa-miR-27a-3p, hsa-miR-27b-3p, hsa-miR-29a-3p, hsa-miR-29b-2-5p, hsa-miR-29c-3p, hsa-miR-3116, hsa-miR-3122,
hsa-miR-3142, hsa-miR-3143, hsa-miR-3145-3p, hsa-miR-3148, hsa-miR-3150a-3p, hsa-miR-3151-5p, hsa-miR-3153, hsa-miR-3158-3p, hsa-miR-3165, hsa-miR-3171, hsa-miR-3184-5p, hsa-miR-3185, hsa-miR-3192-5p, hsa-miR-3197, hsa-miR-32-3p, hsa-miR-320a-3p, hsa-miR-320b, hsa-miR-320c, hsa-miR-320d, hsa-miR-320e, hsa-miR-323a-3p, hsa-miR-338-3p, hsa-miR-361-3p, hsa-miR-363-3p, hsa-miR-367-3p,
hsa-miR-369-3p, hsa-miR-371a-3p, hsa-miR-374a-3p, hsa-miR-376a-5p, hsa-miR-377-3p, hsa-miR-412-3p, hsa-miR-423-3p, hsa-miR-4253, hsa-miR-4261, hsa-miR-4264, hsa-miR-4298, hsa-miR-4304, hsa-miR-4306, hsa-miR-431-3p, hsa-miR-4311, hsa-miR-4313, hsa-miR-432-3p, hsa-miR-4429, hsa-miR-452-3p, hsa-miR-486-3p, hsa-miR-490-3p, hsa-miR-494-3p, hsa-miR-505-3p, hsa-miR-510-5p, hsa-miR-513a-3p,
hsa-miR-520d-3p, hsa-miR-524-3p, hsa-miR-526b-3p, hsa-miR-541-3p, hsa-miR-543, hsa-miR-548d-3p, hsa-miR-548o-3p, hsa-miR-548s, hsa-miR-564, hsa-miR-567, hsa-miR-570-3p, hsa-miR-574-3p, hsa-miR-576-3p, hsa-miR-589-3p, hsa-miR-612, hsa-miR-631, hsa-miR-634, hsa-miR-642a-5p, hsa-miR-653-5p, hsa-miR-668-3p, hsa-miR-7-1-3p, hsa-miR-7-2-3p, hsa-miR-744-3p, hsa-miR-764, hsa-miR-873-5p,
hsa-miR-875-3p, hsa-miR-92a-1-5p, hsa-miR-92a-2-5p, hsa-miR-92b-3p, hsa-miR-940
